Organism: Homo sapiens
Source: Probes & Drugs

Targets (7):
- CCNA1 (cyclin A1): biochemical pActivity 4.6
- CCNA2 (cyclin A2): biochemical pActivity 4.6
- CCNB1 (cyclin B1): biochemical pActivity 4.55
- CCNB2 (cyclin B2): biochemical pActivity 4.55
- CCNB3 (cyclin B3): biochemical pActivity 4.55
- CDK1 (cyclin dependent kinase 1): biochemical pActivity 4.55
- CDK2 (cyclin dependent kinase 2): biochemical pActivity 4.6

Compound: PD005727
